# DNA-templated transcription

Organism: Gallus gallus
Source: Gene Ontology annotations
Aspect: biological process
Evidence codes: IDA direct assay; IEA electronic annotation

The synthesis of an RNA transcript from a DNA template.

Genes annotated directly (1):
- SOX9 (SRY-box 9): involved in, IDA PMID:9858536

Genes annotated directly: involved in, IEA (254):
A0A8V0WZZ8, A0A8V0XME4, A0A8V0XW40, A0A8V0XXN4, A0A8V0YE59, A0A8V0YFC0, A0A8V0YHD2, A0A8V0Z636, A0A8V0ZNW6, A0A8V0ZS51, A0A8V0ZYL9, AR, ARID1A, ARID1B, ARID2, ARID3A, ARID3C, ARID4A, ARID4B, ARID5A, ARID5B, ATF1, BHLHE40, BHLHE41, CAMTA1,
CBFA2T2, CBFA2T3, CCDC160, CCNH, CDC5L, CEBPA, CEBPB, CEBPD, CEBPG, CREB1, CREBBP, CREM, DIDO1, DMTF1, DNAJC2, E2F1, EHF, ELF1, ELF2, ELF3, ELF5, ELK3, ELK4, EP300, ESR1,
ESR2, ESRRB, ESRRG, ETS1, ETV1, ETV3, ETV3L, ETV4, ETV5, ETV6, ETV7, FEV, FLI1, FUBP3, GABPA, GCM1, GCM2, GPBP1, GPBP1L1, GTF2E1, GTF2E2, GTF2H1, GTF2H2, GTF2I, GTF2IRD1,
HES1, HES4, HES5B, HES6, HESC, HEY1, HEY2, HEYL, HINFP, HIRA, HNF4A, HNF4beta, HNF4G, HOXA9, HOXB9, HOXC9, HOXD3, HOXD9, INO80, IRF1, IRF11, IRF4, IRF5, IRF6, IRF7,
JARID2, KDM4A, KDM4B, KDM4C, KDM5A, KDM5B, LIN9, LOC107051255, LOC107051857, LOC121107540, LOC419888, LOC426615, LOC428250, LOC428778, LOC777082, MEF2A, MEF2B, MEF2C, MEF2D, MIDEAS, MIER1, MIER2, MIER3, MORF4L1, MSL3,
MTA1, MTA2, MTA3, MYB, MYBL1, MYBL2, MYSM1, NCOR1, NCOR2, NFAT5, NFIA, NFIB, NFIL3, NFILZ, NFIX, NFKBIZ, NFYA, NR1D1, NR1D2, NR1H3, NR1H4, NR1I3, NR2C1, NR2C2, NR2E3,
NR2F1, NR2F2, NR2F6, NR3C1, NR3C2, NR4A1, NR4A2, NR4A3, NR5A1, NR5A2, NR6A1, PAX2, PAX3, PAX5, PAX6, PAX7, PAX9, PHF3, POLR1A, POLR1B, POLR1C, POLR1D, POLR1E, POLR2A, POLR2B,
POLR2C, POLR2E, POLR2F, POLR2H, POLR2I, POLR2J, POLR2K, POLR2L, POLR3A, POLR3B, POLR3E, POLR3H, POLR3K, POLRMT, POU1F1, POU2AF1, POU2F1, POU3F1, POU3F2, POU3F3, POU3F4, POU4F1, POU4F2, POU4F3, Pou5f3,
POU6F2, PPARA, PPARD, PPARG, PROX1, PROX2, RARA, RBM15, RBM15B, RCOR1, RCOR3, RERE, RFX2, RFX3, RFX4, RFX5, RFX6, RFX8, RORA, RORB, RORBL, RORC, RUNX1, RUNX1T1, RUNX2,
RUNX3, RXRA, RXRG, SCAI, SIM1, SIM2, SNAPC4, SPDEF, SPI1, SPIC, SRF, TAF4, TAF4B, TCEA1, TCEA2, TCEA3, TCEANC, TCEANC2, TEAD4, TERF1, TERF2, TRERF1, TTF1, TWISTNB, VDR,
ZFPM1, ZFPM2, ZNF541, ZZZ3

Further genes annotated to more specific terms (172):
A0A8V0X772, A0A8V0X885, A0A8V0YCN8, A0A8V0YNK0, A0A8V0ZKV7, ADRM1, AFF3, AFF4, AICDA, APOBEC2, ASH2L, ATAD2, ATAD2B, ATF2, ATF4, BDP1, BRD2, BRD3, BRD7, BRF1, BRF2, CCNK, CDC73, CDK12, CDK7,
CDK9, CRCP, CTR9, DDX17, DDX5, DR1, EAF1, EAF2, EGR1, ELL, ELL2, ELOB, ELOF1, ENY2, ERCC3, EREG, GLYR1, GTF2A1, GTF2A1L, GTF2A2, GTF2B, GTF2F2, GTF2H3, GTF2H5, GTF3C1,
GTF3C2, GTF3C3, GTF3C5, GTF3C6, HIPK3, ICE2, INTS1, INTS10, INTS11, INTS12, INTS15, INTS2, INTS3, INTS4, INTS5, INTS6, INTS7, INTS9, IWS1, KAT7, KMT2A, LEO1, LHX1, LOC107050177, LOC121111906,
LOC421892, MAZ, MED1, MED16, MED4, MNAT1, MRPL12, MTERF2, N6AMT1, NCOA6, NELFA, NELFE, NOC2L, OCLN, OGG1, PAF1, PCF11, PCID2, PHF2, POLR2D, POLR3F, POLR3G, POLR3GL, PPP1CA, PPP1R36,
PPP2CA, PPP2CB, PRDM4, PRMT3, PRMT5, PRRX1, PTRF, RAD54L2, RBM14, RBX1, RPAP1, RPAP2, RPRD1A, RPRD1B, RRN3, RSF1, RTF1, SART3, SETD2, SETX, SGF29, SLC25A33, SMARCA4, SMARCA5, SMARCB1,
SNAPC1, SNAPC3, SNAPC5, SPTY2D1, SSRP1, SSU72, STAT3, SUPT3H, SUPT4H1, SUPT5H, SUPT6H, TAF1, TAF10, TAF11, TAF12, TAF13, TAF1A, TAF1B, TAF1C, TAF2, TAF3, TAF7, TAF8, TAF9, TBP,
TBPL1, TBPL2, TCEB3, TCOF1, TET1, TET2, TFAM, TFB1M, TFB2M, TFCP2, THRA, TTF2, TWNK, UBTF, USPL1, VPS72, VWA9, WBP2, WDR61, WDR82, XRN2, ZIC3

Identifier: GO:0006351
Synonyms: DNA-dependent transcription; transcription, DNA-dependent; transcription, DNA-templated
Parent terms: is a RNA biosynthetic process; part of gene expression
Child terms with annotated genes: promoter clearance during DNA-templated transcription (4); DNA-templated transcription initiation (119); DNA-templated transcription termination (20); DNA-templated transcription elongation (52); transcription by RNA polymerase I (21); transcription by RNA polymerase II (163); transcription by RNA polymerase III (27); mitochondrial transcription (9); mRNA transcription (24); snRNA transcription (10); rRNA transcription (8); tRNA transcription (4); miRNA transcription (1)
